Organism: Homo sapiens
Source: Gene Ontology annotations
Aspect: biological process
Evidence codes: IEA electronic annotation

Genes annotated directly (1):
- TBXA2R (thromboxane A2 receptor): involved in, IEA

GO term: thromboxane A2 signaling pathway
A G protein-coupled receptor signaling pathway initiated by thromboxane A2 binding to its receptor on the surface of a target cell, and ending with the regulation of a downstream cellular process, e.g. transcription.
Identifier: GO:0038193
Synonyms: TXA(2) receptor signaling; TXA2 signaling
Parent terms: is a G protein-coupled receptor signaling pathway
